protein localization to mitochondrion
Arabidopsis thaliana, Gene Ontology annotations

A process in which a protein is transported to, or maintained in, a location within the mitochondrion.

Identifier: GO:0070585
Synonyms: protein localisation in mitochondrion; protein localization in mitochondrion
Parent terms: is a protein localization to organelle
Child terms with annotated genes: protein import into mitochondrial matrix (29); protein insertion into mitochondrial membrane (13)
Aspect: biological process
Evidence codes: IBA biological aspect of ancestor; IDA direct assay; IEA electronic annotation; IMP mutant phenotype; TAS traceable author statement

Genes annotated directly (12):
- PAP2: acts upstream of or within, IDA PMID:26304849; IMP PMID:26304849 | involved in, IBA
- AT3G08980 (Peptidase S24/S26A/S26B/S26C family protein): involved in, IEA; IBA
- TIM44-1 (translocase inner membrane subunit 44-1): acts upstream of or within, TAS PMID:12692332 | involved in, IEA
- TIM44-2 (translocase inner membrane subunit 44-2): acts upstream of or within, TAS PMID:12692332 | involved in, IEA
- MIA40 (Cox19-like CHCH family protein): acts upstream of or within, IMP PMID:20829360
- AT2G19080 (metaxin-like protein): acts upstream of or within, IMP PMID:17981999
- TOM20-4 (translocase of outer membrane 20-4): acts upstream of or within, TAS PMID:11161051; IMP PMID:17981999 | involved in, IBA
- TOM20-1 (translocase outer membrane 20-1): acts upstream of or within, TAS PMID:11161051 | involved in, IBA
- TOC64-V (translocon at the outer membrane of chloroplasts 64-V): acts upstream of or within, IMP PMID:17981999
- TIM23-1 (translocase of inner mitochondrial membrane 23): acts upstream of or within, TAS PMID:12692332
- TOM20-3 (translocase of outer membrane 20 kDa subunit 3): acts upstream of or within, TAS PMID:11161051; IMP PMID:17981999 | involved in, IBA; IEA
- TOM20-2 (translocase outer membrane 20-2): acts upstream of or within, TAS PMID:11161051; IMP PMID:17981999 | involved in, IBA; IEA

Genes annotated directly: involved in, IBA (4):
AT1G23465, AT1G53530, MPPBETA, PAP9

Further genes annotated to more specific terms (32):
AR192 AT1G50400 AT1G65080 AT1G68730 AT2G35795 AT2G36540 AT2G46455 AT3G07910 AT3G09700 AT3G11070 AT3G29760 AT3G44370 AT4G26190 AT5G03030 AT5G05520 AT5G27280 AT5G41685 AT5G61880 MGE1 OXA1 OXA1L SD3 TIM17-1 TIM17-2 TIM17-3
TIM23-2 TIM23-3 TIM50 TOM40 TOM7-2 TXR1 ZR3
